Organism: Xenopus tropicalis
Source: Gene Ontology annotations
Aspect: biological process
Evidence codes: IBA biological aspect of ancestor; IEA electronic annotation; ISS sequence or structural similarity

Genes annotated directly (2):
- sema4d (semaphorin 4D): acts upstream of or within, IEA | involved in, IBA
- znf703 (zinc finger protein 703): acts upstream of or within, ISS

Genes annotated directly: acts upstream of or within, IEA (4):
cxcl16 itgb3 ptk2b vegfc

Genes annotated directly: involved in, IBA (28):
- pdgfd (platelet derived growth factor D)
- kdrl (kinase insert domain receptor like)
- sema3fl (semaphorin 3F like)
- sema5b (semaphorin 5B)
- sema3c (semaphorin 3C)
- sema6c (semaphorin 6C)
- sema4c (semaphorin 4C)
- sema4b (semaphorin 4B)
- pdgfa (platelet derived growth factor subunit A)
- kit (KIT proto-oncogene receptor tyrosine kinase)
- sema6d (semaphorin 6D)
- sema3d (semaphorin 3D)
- kdr (kinase insert domain receptor)
- radx (RPA1 related single stranded DNA binding protein, X-linked)
- sema3e (semaphorin 3E)
- sema6b (sema domain, transmembrane domain (TM), and cytoplasmic domain, (semaphorin) 6B)
- sema3a (semaphorin 3A)
- pdgfb (platelet derived growth factor subunit B)
- sema7a (semaphorin 7A (John Milton Hagen blood group))
- arhgef39 (Rho guanine nucleotide exchange factor 39)
- sema3b (semaphorin 3B)
- sema4a (sema domain, immunoglobulin domain (Ig), transmembrane domain (TM) and short cytoplasmic domain, (semaphorin) 4A)
- flt4 (fms related tyrosine kinase 4)
- csf1r (colony stimulating factor 1 receptor)
- ccn1 (cellular communication network factor 1)
- ccn1l (cellular communication network factor 1 like)
- sema3f (semaphorin 3F)
- sack1h (scaffolding CK1 anchoring protein H)

Further genes annotated to more specific terms (27):
pik3cg, akirin1, ccr2, LOC108645698, nsmf, tnfrsf14, vegfd, nrp1, oxsr1, sema6a, pdgfrb, plcg1, madcam1, cmklr1, plcg2, shtn1, dock8, tek, vegfb, cd99, srpx2, egfl6, LOC100496658, vegfa, stk39,
plvap, abl1

GO term: positive regulation of cell migration
Any process that activates or increases the frequency, rate or extent of cell migration.
Identifier: GO:0030335
Synonyms: up regulation of cell migration; up-regulation of cell migration; upregulation of cell migration
Parent terms: is a regulation of cell migration; is a positive regulation of cell motility
Regulates: positively regulates cell migration
Child terms with annotated genes: positive regulation of leukocyte migration (13); positive regulation of endothelial cell migration (6); positive regulation of epithelial cell migration (3); positive regulation of smooth muscle cell migration (1); positive regulation of neuron migration (4)
